InterPro Predicted Protein Domain Annotations
Organism: Homo sapiens
Source: Harmonizome
Protein domains predicted for gene products based on sequence similarity to known domain signatures

FERM and PDZ domain-containing protein 2: FRMPD2
Uncharacterised protein family UPF0118: TMEM245
Protein of unknown function DUF4606: C8orf48
ER membrane protein complex subunit 1: EMC1
Peptidase M16, zinc-binding site: IDE, NRDC, PMPCA, PMPCB, UQCRC2
Leukotriene B4 12-hydroxydehydrogenase/15-oxo-prostaglandin 13-reductase: PTGR1
Hyaluronan synthase 1: HAS1
Calcitonin gene-related peptide: CALCA, CALCB
Transcription factor, Brachyury: TBXT, TBX19, TBX2, TBX6
WASP homologue-associated protein with actin, membranes and microtubules: WHAMM
Neuropeptide FF receptor family: NPFFR1, NPFFR2
Fructose-bisphosphate aldolase class-I active site: ALDOA, ALDOB, ALDOC
3-hydroxyacyl-CoA dehydrogenase, C-terminal: CRYL1, EHHADH, HADH, HADHA
Small membrane A-kinase anchor protein: AKAP19
Adenylate kinase isoenzyme 1: AK1
Ribonuclease T2-like: RNASET2
Malate dehydrogenase, type 1: MDH2
Tyrosyl-DNA phosphodiesterase I: TDP1
Transcription factor AP-2 beta: TFAP2B
RED-like, N-terminal: IK
ATPase, F1 complex alpha/beta subunit, N-terminal domain: ATP5F1A, ATP5F1B, ATP6V1A, ATP6V1B1, ATP6V1B2
Plectin/S10, N-terminal: PLEC, RPS10
NEFA-interacting nuclear protein NIP30, N-terminal: PSME3IP1
ATPase, V0 complex, subunit 116kDa, eukaryotic: ATP6V0A1, ATP6V0A2, ATP6V0A4, TCIRG1
MyoD family inhibitor/MyoD family inhibitor domain-containing protein: MDFI, MDFIC
Transcription factor, T-box, region of unknown function: TBX2, TBX3
cAMP response element binding (CREB) protein: ATF1, CREB1, CREB3L1, CREM
Voltage-dependent calcium channel, gamma-2 subunit: CACNG2
Ribosomal protein L7/L12, C-terminal: MRPL12
Natriuretic peptide, brain type: NPPB
